GO term: RPAP3/R2TP/prefoldin-like complex
Species: Sus scrofa
Database: Gene Ontology annotations
Description: A protein complex first characterized in human and comprised of a R2TP module (R2TP complex), a prefoldin-like module (containing both prefoldin-like proteins and canonical prefoldins), WD40 repeat protein Monad/WDR92 and DNA-dependent RNA polymerase subunit RPB5. This complex might have chaperone activity.
Identifier: GO:1990062
Parent terms: is a protein-containing complex
Aspect: cellular component
Evidence codes: IEA electronic annotation

Genes annotated directly: part of, IEA (6):
- DNAAF10 (dynein axonemal assembly factor 10)
- PDRG1 (p53 and DNA damage regulated 1)
- PFDN2 (prefoldin subunit 2)
- RPAP3 (RNA polymerase II associated protein 3)
- PIH1D1 (PIH1 domain containing 1)
- URI1 (URI1 prefoldin like chaperone)
